# RFX5 (regulatory factor X5)

Organism: Homo sapiens
Source: ChEA3, ARCHS4 co-expression library
Content: the 300 genes whose expression follows the factor's most closely across public RNA-seq samples

Co-expressed genes (300):
NUP210 APH1A MTA2 HNRNPL U2AF2 UBTF LMNB1 EEF2 HDGF BLTP2 CSK ADAR TYK2 BLK EIF4B PPP6R1 EEF1G SMG5 CD79A MOGS PRPF19 CMTR1 RPL4 HNRNPK NOP9
DOCK2 GRK2 SMARCD2 RPL7A REPIN1 TCF3 INPPL1 HNRNPUL1 CD19 GCN1 FCRLA CIITA RAVER1 KDM5C WDFY4 PRRC2A INCENP ARHGEF2 RCC2 CPSF7 PPP1R9B RAB35 CARMIL2 SZRD1 LCP1
EEF1A1 ISY1-RAB43 TAP2 LY75 RPL12 MAZ USP19 NCAPD2 ILF3 NEURL4 EIF4H PES1 GANAB KLF13 MYO1G SEPTIN9 SF1 RPL29 FNBP1 MKNK2 NFKB2 SSRP1 DAZAP1 SNRNP200 ACIN1
TRIM25 FUS PBX2 STAT6 DCAF15 DHX9 PIP5K1A RAPGEF1 CD22 PTK2B PTPN6 FCER2 PKN1 ELOCP4 NMTRS-TGA3-1 IGHD1-1 IGHD1-14 IGHD1-20 IGHD1-26 IGHD1-7 IGHD1OR15-1A IGHD1OR15-1B IGHD2-21 IGHD4-11 IGHD4-17
IGHD4-23 IGHD4-4 IGHD4OR15-4A IGHD4OR15-4B IGHD5-12 IGHD5-18 IGHD5-24 IGHD5-5 IGHD5OR15-5A IGHD5OR15-5B IGHD6-13 IGHD6-19 IGHD6-25 IGHD6-6 IGHD7-27 IGHVIII-22-2 TRBD1 TRDD1 TRDD2 TRDD3 TRIM60P10Y KRTAP5-14P PRPF8 PRKCSH TSPY21P
UPF1 IGHD3OR15-3A IGHD3OR15-3B SRSF1 ELOCP13 RPL23AP42 TSPY16P JADE2 MTND3P3 P2RX5 CD74 ELOCP9 HDAC1 DENND4B ANP32A ANAPC2 MS4A1 YWHAEP2 IGHD2OR15-2A IGHD2OR15-2B DDX23 ZNF598 DHX37 KHNYN EIF4G1
SND1 TRAF7 CDY8P RNF40 CCAR2 TKT SRRT SMCR8 TOPBP1 SP1 HLA-DRB1 USP5 GTF2I OAS2 NUP205 CLUH BCL2 ANXA6 CAD PCNX3 MACROH2A1 STAT1 HLA-DOA HLA-DQB1 KIFC1
CNOT1 ATXN7L3 NSUN2 TMEM259 MTND3P20 SF3B2 MCM5 KDM2A RPS2 TRIM28 MCL1 MYBBP1A PARP1 POLD1 CHTF8 BTK SEC24C IRF5 FBRS MSN HNRNPU CHD4 FAM120A SART1 PAX5
RPS2P5 TTC7A ACTR2 CD79B NELFB BAG6 NACC1 LMNB2 TMPO CD37 ARHGAP30 ELOCP10 ELOCP34 SNRNP70 SF3A1 PIEZO1 LGALS9 CSNK1G2 EHBP1L1 ATXN2L DHX38 SUPT6H IKZF2 SREBF2 MYO9B
GRK6 SYMPK DDX11 AKT1 RFTN1 RPS17 GLYR1 DIAPH1 HCFC1 TSSK5P IRAK1 SENP3 SH3BP1 RPL10A ANKRD33B ZMIZ2 SYK UBA1 DDX54 DNM2 EIF3B HLA-DPA1 YBX1 SRRM2 LENG8
EML3 NRROS ARHGAP4 ENSA OGFR RPL8 IGKV2D-36 AK2 TRRAP CRIPTOP1 DDB1 VARS1 FAM53B MBD2 QSOX2 CPSF1 CARD11 RCC1 INTS1 TAP1 STIP1 LRPPRC RPSA RPLP0 DUS1L
ZNF512B TELO2 PFKL ANAPC1 PPP1R16B NOC2L PSMD3 MED12 TAF15 HCLS1 NDOR1 CLPTM1L NOP53 USP9YP24 ARHGEF1 GIGYF1 TRAF4 TATDN2 ATP13A1 TAOK2 PARP10 SASH3 ELF4 EDC4 KPNB1
